# RP5-1180C10.2

Organism: Homo sapiens
Source: miEAA, NPInter mature

microRNAs (30):
- hsa-miR-424-5p
- hsa-miR-212-5p
- hsa-miR-5195-3p
- hsa-miR-130a-3p
- hsa-miR-4262
- hsa-miR-329-3p
- hsa-miR-129-2-3p
- hsa-miR-125a-3p
- hsa-miR-199a-5p
- hsa-miR-145-3p
- hsa-miR-497-3p
- hsa-miR-4295
- hsa-miR-3666
- hsa-miR-129-5p
- hsa-miR-199b-5p
- hsa-miR-503-3p
- hsa-miR-301b-3p
- hsa-miR-301a-3p
- hsa-miR-7-2-3p
- hsa-miR-218-1-3p
- hsa-miR-362-5p
- hsa-miR-195-3p
- hsa-miR-15b-5p
- hsa-miR-409-5p
- hsa-miR-181b-3p
- hsa-miR-16-1-3p
- hsa-miR-454-3p
- hsa-miR-106a-3p
- hsa-miR-152-3p
- hsa-miR-130b-3p
